Organism: Homo sapiens
Source: Harmonizome dataset HMDB Metabolites of Enzymes
Set type: metabolite
Association: protein-metabolite associations by manual literature curation
Measurement: association by literature curation

Genes (34):
- MOGAT1 (monoacylglycerol O-acyltransferase 1)
- APOB (apolipoprotein B)
- PNPLA4 (patatin like domain 4, phospholipase and triacylglycerol lipase)
- MTTP (microsomal triglyceride transfer protein)
- MOGAT3 (monoacylglycerol O-acyltransferase 3)
- CPT2 (carnitine palmitoyltransferase 2)
- APOA1 (apolipoprotein A1)
- P4HB (prolyl 4-hydroxylase subunit beta)
- LIPE (lipase E, hormone sensitive type)
- LIPF (lipase F, gastric type)
- PNLIP (pancreatic lipase)
- APOC3 (apolipoprotein C3)
- LIPA (lipase A, lysosomal acid type)
- DGAT2 (diacylglycerol O-acyltransferase 2)
- DGAT1 (diacylglycerol O-acyltransferase 1)
- SLC27A1 (solute carrier family 27 member 1)
- CD36 (CD36 molecule (CD36 blood group))
- APOA5 (apolipoprotein A5)
- LIPG (lipase G, endothelial type)
- CES1 (carboxylesterase 1)
- MGLL (monoglyceride lipase)
- MOGAT2 (monoacylglycerol O-acyltransferase 2)
- PNPLA3 (patatin like domain 3, 1-acylglycerol-3-phosphate O-acyltransferase)
- PNLIPRP1 (pancreatic lipase related protein 1)
- LPL (lipoprotein lipase)
- CEL (carboxyl ester lipase)
- APOA4 (apolipoprotein A4)
- CPT1B (carnitine palmitoyltransferase 1B)
- APOE (apolipoprotein E)
- LIPC (lipase C, hepatic type)
- CETP (cholesteryl ester transfer protein)
- PNLIPRP2 (pancreatic lipase related protein 2 (gene/pseudogene))
- CPT1A (carnitine palmitoyltransferase 1A)
- PLB1 (phospholipase B1)

Gene set: TG(20:1(11Z)/20:3n6/22:5(7Z,10Z,13Z,16Z,19Z))
Link: http://www.hmdb.ca/metabolites/HMDB50658
